Organism: Homo sapiens
Source: Harmonizome dataset GO Biological Process Annotations 2023
Set type: biological process
Association: gene-biological process associations from curated gene annotations
Measurement: association by literature curation

Genes (88):
- POLR2D (RNA polymerase II subunit D)
- BMP8A (bone morphogenetic protein 8a)
- EFNA5 (ephrin A5)
- FOXA2 (forkhead box A2)
- PPP3CB (protein phosphatase 3 catalytic subunit beta)
- TCF7L2 (transcription factor 7 like 2)
- ADCY5 (adenylate cyclase 5)
- NNAT (neuronatin)
- IL6 (interleukin 6)
- CLOCK (clock circadian regulator)
- LRRC8A (leucine rich repeat containing 8 VRAC subunit A)
- TRH (thyrotropin releasing hormone)
- ADCY8 (adenylate cyclase 8)
- CAPN10 (calpain 10)
- SLC25A22 (solute carrier family 25 member 22)
- KCNB1 (potassium voltage-gated channel subfamily B member 1)
- NR1D1 (nuclear receptor subfamily 1 group D member 1)
- TFAP2B (transcription factor AP-2 beta)
- TNF (tumor necrosis factor)
- AACS (acetoacetyl-CoA synthetase)
- CCN3 (cellular communication network factor 3)
- MIDN (midnolin)
- RFX6 (regulatory factor X6)
- REST (RE1 silencing transcription factor)
- STXBP4 (syntaxin binding protein 4)
- PRKN (parkin RBR E3 ubiquitin protein ligase)
- FOXO1 (forkhead box O1)
- PDX1 (pancreatic and duodenal homeobox 1)
- INHBB (inhibin subunit beta B)
- FAM3D (FAM3 metabolism regulating signaling molecule D)
- TM7SF3 (transmembrane 7 superfamily member 3)
- NEUROD1 (neuronal differentiation 1)
- MCU (mitochondrial calcium uniporter)
- ADRA2A (adrenoceptor alpha 2A)
- HNF4A (hepatocyte nuclear factor 4 alpha)
- NLGN2 (neuroligin 2)
- GPER1 (G protein-coupled estrogen receptor 1)
- RFX3 (regulatory factor X3)
- IL1B (interleukin 1 beta)
- SFRP1 (secreted frizzled related protein 1)
- G6PC2 (glucose-6-phosphatase catalytic subunit 2)
- SLC30A8 (solute carrier family 30 member 8)
- ENSA (endosulfine alpha)
- BMAL1 (basic helix-loop-helix ARNT like 1)
- GIPR (gastric inhibitory polypeptide receptor)
- PICK1 (protein interacting with PRKCA 1)
- UQCC2 (ubiquinol-cytochrome c reductase complex assembly factor 2)
- CDK16 (cyclin dependent kinase 16)
- MYRIP (myosin VIIA and Rab interacting protein)
- BLK (BLK proto-oncogene, Src family tyrosine kinase)
- SSTR5 (somatostatin receptor 5)
- CELA2A (chymotrypsin like elastase 2A)
- ACSL4 (acyl-CoA synthetase long chain family member 4)
- ABCA12 (ATP binding cassette subfamily A member 12)
- ALOX5 (arachidonate 5-lipoxygenase)
- IRS2 (insulin receptor substrate 2)
- PER2 (period circadian regulator 2)
- EPHA5 (EPH receptor A5)
- KCNA5 (potassium voltage-gated channel subfamily A member 5)
- NR1H4 (nuclear receptor subfamily 1 group H member 4)
- CHGA (chromogranin A)
- LRP5 (LDL receptor related protein 5)
- KCNJ11 (potassium inwardly rectifying channel subfamily J member 11)
- PSMD9 (proteasome 26S subunit, non-ATPase 9)
- SNAP25 (synaptosome associated protein 25)
- EIPR1 (EARP complex and GARP complex interacting protein 1)
- BRSK2 (BR serine/threonine kinase 2)
- GLUD1 (glutamate dehydrogenase 1)
- HADHA (hydroxyacyl-CoA dehydrogenase trifunctional multienzyme complex subunit alpha)
- CCL5 (C-C motif chemokine ligand 5)
- GCK (glucokinase)
- IRS1 (insulin receptor substrate 1)
- BAD (BCL2 associated agonist of cell death)
- GHRL (ghrelin and obestatin prepropeptide)
- GIP (gastric inhibitory polypeptide)
- GCG (glucagon)
- SOX4 (SRY-box transcription factor 4)
- SIRT4 (sirtuin 4)
- IFNG (interferon gamma)
- DOC2B (double C2 domain beta)
- STX1A (syntaxin 1A)
- FFAR1 (free fatty acid receptor 1)
- SYT7 (synaptotagmin 7)
- NOS2 (nitric oxide synthase 2)
- MTNR1B (melatonin receptor 1B)
- ISL1 (ISL LIM homeobox 1)
- SLC8B1 (solute carrier family 8 member B1)
- SIRT6 (sirtuin 6)

Gene list: regulation of insulin secretion
Any process that modulates the frequency, rate or extent of the regulated release of insulin. (Gene Ontology, GO_0050796)
Link: http://amigo.geneontology.org/amigo/term/GO_0050796
